Gene list: synaptic cleft
Species: Homo sapiens
Database: Harmonizome dataset SynGO Synaptic Gene Annotations
Description: The narrow gap that separates the presynaptic and postsynaptic membranes, into which neurotransmitter is released. (Gene Ontology, GO_0043083)
Set type: biological term
Association: gene-biological terms associations from curated gene annotations
Measurement: association by literature curation

Genes (18):
CBLN4, LAMB2, CBLN3, APOE, LGI1, LAMA2, NPTX1, CBLN1, C1QL3, NXPH1, LAMC1, ACHE, NPTX2, LAMA4, LAMA5, CBLN2, C1QL1, C1QL2
